HSPB8
Homo sapiens, Harmonizome dataset Pathway Commons Protein-Protein Interactions

heat shock 22kDa protein 8. The protein encoded by this gene belongs to the superfamily of small heat-shock proteins containing a conservative alpha-crystallin domain at the C-terminal part of the molecule. The expression of this gene in induced by estrogen in estrogen receptor-positive breast cancer cells, and this protein also functions as a chaperone in association with Bag3, a stimulator of macroautophagy. Thus, this gene appears to be involved in regulation of cell proliferation, apoptosis, and carcinogenesis, and mutations in this gene have been associated with different neuromuscular diseases, including Charcot-Marie-Tooth disease. [provided by RefSeq, Jul 2008] (NCBI Entrez Gene Database, 26353)

Link: http://www.ncbi.nlm.nih.gov/gene/26353
Set type: interacting protein
Association: protein-protein associations from low-throughput or high-throughput protein-protein interaction data
Measurement: association by data aggregation

Genes (23):
- AMOT (angiomotin)
- ASB4 (ankyrin repeat and SOCS box containing 4)
- BAG3 (BAG cochaperone 3)
- CIAPIN1 (cytokine induced apoptosis inhibitor 1)
- CRYAB (crystallin alpha B)
- CSNK2A1 (casein kinase 2 alpha 1)
- DNAJB6 (DnaJ heat shock protein family (Hsp40) member B6)
- DSTN (destrin, actin depolymerizing factor)
- HSPB1 (heat shock protein family B (small) member 1)
- HSPB2 (heat shock protein family B (small) member 2)
- HSPB3 (heat shock protein family B (small) member 3)
- HSPB6 (heat shock protein family B (small) member 6)
- HSPB7 (heat shock protein family B (small) member 7)
- MAPK3 (mitogen-activated protein kinase 3)
- MLF2 (myeloid leukemia factor 2)
- PDLIM7 (PDZ and LIM domain 7)
- PHLDB1 (pleckstrin homology like domain family B member 1)
- PRKACA (protein kinase cAMP-activated catalytic subunit alpha)
- PRKCA (protein kinase C alpha)
- SNCA (synuclein alpha)
- STUB1 (STIP1 homology and U-box containing protein 1)
- UBC (ubiquitin C)
- WBP2 (WW domain binding protein 2)
